biliary tract benign neoplasm
Caenorhabditis elegans, Alliance of Genome Resources disease annotations

A hepatobiliary benign neoplasm located in the biliary tract.

Identifier: DOID:0050625
Synonyms: biliary tract neoplasms; extrahepatic bile duct neoplasm; neoplasm of extrahepatic bile ducts; tumor of the extrahepatic bile duct
Parent terms: is a hepatobiliary benign neoplasm; is a biliary tract disease
Child terms with annotated genes: common bile duct neoplasm (3); Bile Duct Neoplasms (92)
Evidence codes: IEA electronic annotation

Associated genes (9):
- ctps-1 (CTP synthase): marker via orthology, IEA based on CTPS1 (Hsa)
- K09A9.6 (Aspartyl/asparaginy/proline hydroxylase domain-containing protein): marker via orthology, IEA based on ASPH (Hsa)
- ncam-1 (NCAM (neural cell adhesion molecule) homolog): implicated via orthology, IEA based on NCAM1 (Hsa) | marker via orthology, IEA based on NCAM1 (Hsa)
- B0228.7 (S-methyl-5'-thioadenosine phosphorylase): implicated via orthology, IEA based on MTAP (Hsa)
- agt-1 (Methylated-DNA--protein-cysteine methyltransferase): marker via orthology, IEA based on MGMT (Hsa)
- rnt-1 (Runt-related transcription factor rnt-1): implicated via orthology, IEA based on RUNX3 (Hsa)
- F11E6.8 (Protein kinase domain-containing protein;Serine-threonine/tyrosine-protein kinase catalytic domain-containing protein): marker via orthology, IEA based on MET (Hsa)
- Y46B2A.3 (Fibrinogen C-terminal domain-containing protein): implicated via orthology, IEA based on MUC1 (Hsa)
- cnp-2 (Calcineurin-interacting protein 2): implicated via orthology, IEA based on MUC1 (Hsa)

Further genes annotated to more specific terms (84):
rac-2, zoo-1, gst-23, mrp-7, cyn-1, cyn-3, aat-1, epg-9, glp-1, nhr-159, daf-18, ugt-40, plr-1, zmp-5, mes-2, T22F3.12, ZK697.8, nhr-188, set-16, sox-2, zmp-2, K08B4.7, let-756, ifd-2, zmp-3,
ugt-62, xpo-1, gst-25, bec-1, K03B8.6, idh-2, cyn-7, nex-2, ugt-52, gst-1, sma-4, gst-10, cyc-2.1, nhr-189, mthf-1, nhr-253, pbrm-1, B0205.4, daf-4, let-60, cpi-2, R09H10.3, F56A4.4, aat-2, ugt-61,
obr-1, mom-2, clec-86, cyc-2.2, cpi-1, apr-1, lrp-2, idh-1, elt-1, abts-1, try-3, ugt-37, Y45G12C.3, K05B2.2, cyn-2, ugt-39, gst-41, ctf-4, lin-12, ugt-41, gsa-1, ugt-42, aat-3, Y38H6C.8, dct-15,
F59F5.3, hda-6, let-526, mrp-2, lin-45, F56A4.3, mrp-1, hsp-90, tax-6
